Organism: Homo sapiens
Source: miEAA, GO Annotations indirect mature

microRNAs (13):
- hsa-miR-615-3p
- hsa-miR-150-5p
- hsa-miR-3064-3p
- hsa-miR-130b-5p
- hsa-miR-8063
- hsa-miR-4776-3p
- hsa-miR-6749-3p
- hsa-miR-483-3p
- hsa-miR-216b-5p
- hsa-miR-4715-3p
- hsa-miR-4753-3p
- hsa-miR-186-3p
- hsa-miR-155-5p

microRNA set: propionate metabolic process, methylmalonyl pathway (GO:0019678)
